# type I oncostatin-M receptor complex

Organism: Canis lupus familiaris
Source: Gene Ontology annotations
Aspect: cellular component
Evidence codes: IEA electronic annotation

A heterodimeric receptor for the cytokine oncostatin-M (OSM). In humans the receptor complex is made up of the gene products gp130 and OSMR-beta.

Genes annotated directly (1):
- OSMR (oncostatin M receptor): part of, IEA

Identifier: GO:0005900
Parent terms: is a plasma membrane signaling receptor complex
